Organism: Saccharomyces cerevisiae S288C
Source: Alliance of Genome Resources disease annotations
Evidence codes: ISS sequence or structural similarity

Associated genes (1):
- SGV1 (cyclin-dependent serine/threonine protein kinase SGV1): implicated, ISS based on MOK (Hsa) PMID:28542158

Further genes annotated to more specific terms (71):
STE6 MLH1 ECM21 RIM8 ALY2 STE20 MET13 CLB2 CYC8 CLB1 VPS70 PRE3 YNK1 RSC2 SFH1 LST7 RSC1 ADE4 CLB4 SCH9 DAL80 FUS3 CDC28 URA2 MSH2
MET12 CLB3 BCK1 TEP1 OLI1 CAK1 LDB19 OGG1 TOR2 TOR1 ADP1 CDC14 CLB5 SNF5 ISU1 ROG3 RSC8 GAT1 ATP5 STE7 SAS2 ALY1 CLA4 CSR2 CLB6
SPO14 ATP4 PBS2 EST2 SWI3 POL30 ROD1 GLR1 TRE2 ADE6 GZF3 GIS1 ISU2 SET2 GTT2 SKM1 HNT2 IPL1 KSS1 NPL3 RPH1

Disease: renal carcinoma
A kidney cancer that derives from the lining of the proximal convoluted tubule (the very small tubes in the kidney that filter the blood and remove waste products).
Identifier: DOID:4451
Synonyms: carcinoma of kidney; kidney carcinoma
Parent terms: is a kidney cancer; is a carcinoma
Child terms with annotated genes: renal cell carcinoma (71)
